Phenotype: unilateral deafness
Species: Mus musculus
Database: Mouse Genome Informatics, Mammalian Phenotype annotations of single-gene genotypes
Description: bilateral asymmetry in auditory function whereby one of the two ears displays auditory thresholds indicative of intact hearing while the other ear displays thresholds reflecting auditory dysfunction
Identifier: MP:0004699
Parent terms: is a impaired hearing

Genes whose perturbation gives this phenotype (3):
- Aqp4 (aquaporin 4): Aqp4<tm1Ask>/Aqp4<tm1Ask> PMID:12359252
- Phex (phosphate regulating endopeptidase homolog, X-linked): Phex<Hyp-Duk>/Y PMID:18289812
- Six1 (sine oculis-related homeobox 1): Six1<tm1Mair>/Six1<+> PMID:12874121
